Organism: Homo sapiens
Source: Enrichr library GeDiPNet 2023
Set type: genes associated with a disease
Resource: http://gedipnet.bicnirrh.res.in/

Genes (134):
- ERAP1 (endoplasmic reticulum aminopeptidase 1)
- KRAS (KRas proto-oncogene, GTPase)
- NPY (neuropeptide Y)
- BRCA1 (BRCA1 DNA repair associated)
- IRAK4 (interleukin 1 receptor associated kinase 4)
- TLR4 (toll like receptor 4)
- IFNGR1 (interferon gamma receptor 1)
- C4A (complement C4A (Chido/Rodgers blood group))
- GIP (gastric inhibitory polypeptide)
- STAT3 (signal transducer and activator of transcription 3)
- SORCS2 (sortilin related VPS10 domain containing receptor 2)
- ATRX (ATRX chromatin remodeler)
- IL23R (interleukin 23 receptor)
- STAT4 (signal transducer and activator of transcription 4)
- CADM1 (cell adhesion molecule 1)
- IRF2BP2 (interferon regulatory factor 2 binding protein 2)
- MYD88 (MYD88 innate immune signal transduction adaptor)
- FIP1L1 (factor interacting with PAPOLA and CPSF1)
- MT-TL1 (mitochondrially encoded tRNA leucine 1 (UUA/G))
- TNF (tumor necrosis factor)
- BRCA2 (BRCA2 DNA repair associated)
- IL12A (interleukin 12A)
- TNFRSF10A (TNF receptor superfamily member 10a)
- AVPR2 (arginine vasopressin receptor 2)
- PRKAR1A (protein kinase cAMP-dependent type I regulatory subunit alpha)
- KLRC4 (killer cell lectin like receptor C4)
- MEFV (MEFV innate immunity regulator, pyrin)
- PTPN22 (protein tyrosine phosphatase non-receptor type 22)
- CD247 (CD247 molecule)
- MMUT (methylmalonyl-CoA mutase)
- MT-TS1 (mitochondrially encoded tRNA serine 1 (UCN))
- IL1RN (interleukin 1 receptor antagonist)
- PYY (peptide YY)
- CCND1 (cyclin D1)
- SLC4A1 (solute carrier family 4 member 1 (Diego blood group))
- GCG (glucagon)
- TXNRD2 (thioredoxin reductase 2)
- MT-TS2 (mitochondrially encoded tRNA serine 2 (AGU/C))
- IL10 (interleukin 10)
- IL12A-AS1 (IL12A antisense RNA 1)
- SMAD4 (SMAD family member 4)
- PALLD (palladin, cytoskeletal associated protein)
- DAXX (death domain associated protein)
- CALR (calreticulin)
- TNFRSF1A (TNF receptor superfamily member 1A)
- HMBS (hydroxymethylbilane synthase)
- NOS2 (nitric oxide synthase 2)
- CFTR (CF transmembrane conductance regulator)
- SOX2-OT (SOX2 overlapping transcript)
- STAR (steroidogenic acute regulatory protein)
- ARG1 (arginase 1)
- UCN2 (urocortin 2)
- TGFB1 (transforming growth factor beta 1)
- IGH (immunoglobulin heavy locus)
- CD3D (CD3 delta subunit of T-cell receptor complex)
- PALB2 (partner and localizer of BRCA2)
- TP53 (tumor protein p53)
- MLX (MAX dimerization protein MLX)
- SLC46A1 (solute carrier family 46 member 1)
- HLA-DRB1 (major histocompatibility complex, class II, DR beta 1)
- MECP2 (methyl-CpG binding protein 2)
- HLA-B (major histocompatibility complex, class I, B)
- MPL (MPL proto-oncogene, thrombopoietin receptor)
- MT-TF (mitochondrially encoded tRNA phenylalanine)
- IL2 (interleukin 2)
- HTR4 (5-hydroxytryptamine receptor 4)
- CRHR1 (corticotropin releasing hormone receptor 1)
- TAC1 (tachykinin precursor 1)
- CDKN2A (cyclin dependent kinase inhibitor 2A)
- NUMA1 (nuclear mitotic apparatus protein 1)
- HIF1A (hypoxia inducible factor 1 subunit alpha)
- HMGCL (3-hydroxy-3-methylglutaryl-CoA lyase)
- GLA (galactosidase alpha)
- RARA (retinoic acid receptor alpha)
- IRAK1 (interleukin 1 receptor associated kinase 1)
- PML (PML nuclear body scaffold)
- ALPL (alkaline phosphatase, biomineralization associated)
- HTR2A (5-hydroxytryptamine receptor 2A)
- NCKIPSD (NCK interacting protein with SH3 domain)
- CCK (cholecystokinin)
- NPM1 (nucleophosmin 1)
- SLC19A2 (solute carrier family 19 member 2)
- ATM (ATM serine/threonine kinase)
- FAS (Fas cell surface death receptor)
- IL1B (interleukin 1 beta)
- GBA1 (glucosylceramidase beta 1)
- MC2R (melanocortin 2 receptor)
- UBAC2 (UBA domain containing 2)
- MT-ND4 (mitochondrially encoded NADH dehydrogenase 4)
- PTPN3 (protein tyrosine phosphatase non-receptor type 3)
- MMACHC (metabolism of cobalamin associated C)
- FOXP1 (forkhead box P1)
- MT-TQ (mitochondrially encoded tRNA glutamine)
- AQP2 (aquaporin 2)
- TAFA2 (TAFA chemokine like family member 2)
- ACAT1 (acetyl-CoA acetyltransferase 1)
- STAT5B (signal transducer and activator of transcription 5B)
- BCOR (BCL6 corepressor)
- HLCS (holocarboxylase synthetase)
- TET2 (tet methylcytosine dioxygenase 2)
- MT-TW (mitochondrially encoded tRNA tryptophan)
- MGMT (O-6-methylguanine-DNA methyltransferase)
- MT-CO2 (mitochondrially encoded cytochrome c oxidase II)
- PRSS1 (serine protease 1)
- VEGFA (vascular endothelial growth factor A)
- CARMIL1 (capping protein regulator and myosin 1 linker 1)
- MT-ND5 (mitochondrially encoded NADH dehydrogenase 5)
- CRHR2 (corticotropin releasing hormone receptor 2)
- NABP1 (nucleic acid binding protein 1)
- SLC39A4 (solute carrier family 39 member 4)
- MT-TH (mitochondrially encoded tRNA histidine)
- MRAP (melanocortin 2 receptor accessory protein)
- CCR1 (C-C motif chemokine receptor 1)
- FLI1 (Fli-1 proto-oncogene, ETS transcription factor)
- MT-ND6 (mitochondrially encoded NADH dehydrogenase 6)
- NNT (nicotinamide nucleotide transhydrogenase)
- JAK2 (Janus kinase 2)
- TBL1XR1 (TBL1X/Y related 1)
- MT-ND1 (mitochondrially encoded NADH dehydrogenase 1)
- CRH (corticotropin releasing hormone)
- ASB3 (ankyrin repeat and SOCS box containing 3)
- ERLEC1 (endoplasmic reticulum lectin 1)
- CD3E (CD3 epsilon subunit of T-cell receptor complex)
- MT-CO1 (mitochondrially encoded cytochrome c oxidase I)
- IL12B (interleukin 12B)
- SPINK1 (serine peptidase inhibitor Kazal type 1)
- CTRC (chymotrypsin C)
- MMADHC (metabolism of cobalamin associated D)
- CBS (cystathionine beta-synthase)
- EBF1 (EBF transcription factor 1)
- SCARB2 (scavenger receptor class B member 2)
- ZBTB16 (zinc finger and BTB domain containing 16)
- MT-CO3 (mitochondrially encoded cytochrome c oxidase III)
- IFNA2 (interferon alpha 2)

Gene set: Anorexia
